Organism: Macaca mulatta
Source: Gene Ontology annotations
Aspect: biological process
Evidence codes: IEA electronic annotation; ISS sequence or structural similarity

Genes annotated directly (1):
- PPIA (peptidylprolyl isomerase A): involved in, IEA; ISS

Genes annotated directly: involved in, IEA (9):
- SIAH2 (siah E3 ubiquitin protein ligase 2)
- MCL1 (MCL1 apoptosis regulator, BCL2 family member)
- BID (BH3 interacting domain death agonist)
- SIAH1 (siah E3 ubiquitin protein ligase 1)
- BCL2 (BCL2 apoptosis regulator)
- BAK1 (BCL2 antagonist/killer 1)
- BAX (BCL2 associated X, apoptosis regulator)
- BCL2L1 (BCL2 like 1)
- LOC114675515

Further genes annotated to more specific terms (218):
TREM2, FAIM, TRAF1, PPIF, PYCARD, FGA, TRAF7, PRELID1, SNAI2, PSMD10, PML, TP53, BDNF, AK6, TMC8, BCL2L14, UNC5B, P4HB, WNT1, DEPTOR, NCK1, ATAD5, NOL3, TAF9, DDIAS,
QARS1, TPD52L1, PRKN, TMBIM1, CSF2, ITGA6, HERPUD1, RACK1, TNFAIP3, GPER1, RPL26, MAPK8IP2, IFI6, LGALS3, TNFSF11, YBX3, PLAUR, GATA4, URI1, TMBIM6, EIF2AK3, TNFSF14, KDM1A, ICAM1, SYVN1,
HYOU1, TGFBR1, ITM2C, BRCA1, ZNF385A, BCL10, ACAA2, GSK3B, CD40LG, ATF4, PPEF2, LOC713693, IGF1, HTRA2, PTPN1, SERPINE1, ING5, NFE2L2, TNFSF15, MARCHF7, CASP8, FGB, NACC2, PSME3, AGTR2,
DAPK2, XBP1, BCL2L12, TNFSF10, RELA, WNT16, NOC2L, LOC114669859, SH3RF1, LOC720054, MSX1, FGG, ACKR3, THBS1, ERP29, SNAI1, BAG5, BCAP31, GSTP1, CTNNB1, MAPK7, RIPK1, UBQLN1, IL1B, CD44,
TRIM39, WWOX, NR4A2, ZMYND11, ATF3, CYLD, DEDD2, TPT1, BECN1, BOK, LOC708234, NONO, TAF9B, SLC35F6, CREB3, CDKN2D, INHBA, PTGS2, TLR6, MDM4, CFLAR, CCAR2, LRRK2, SP100, AR,
LOC114669858, RNF34, GPX1, G2E3, PAK2, SRC, MAZ, WNT5A, GATA1, FBXW7, PPEF1, HIF1A, FEM1B, HGF, ITGAV, IFNB1, FIS1, HMOX1, HSPB1, DDIT3, TRIM32, PARL, TP53BP1, SIRT1, MYC,
SOD1, LOC106994967, TRIAP1, SCG2, SP1, PTPMT1, RNF183, FADD, LTB, EPO, NME5, BMP4, PPP2R1B, NKX3-1, LTBR, PYCR1, TNFRSF12A, SFPQ, TMEM161A, OPA1, G0S2, GHITM, TLR4, TRAF2, MDM2,
PF4, STYXL1, SFRP2, WFS1, CD74, DDX3X, CX3CL1, FAIM2, LCK, FXN, IL10, RPP21, DAB2IP, SOD2, PINK1, AKT1, DNAJA1, PEA15, S100A9, SFRP1, PARK7, RPS3, NCK2, BCLAF1, TERT,
TNFSF12, RFFL, S100A8, KLF4, BIRC6, GSDME, HTT, NHERF1, AGT, ACVR1, CRADD, MMP9, FASLG, VNN1, LTA, RAD51D, CLU, TNF

GO term: regulation of apoptotic signaling pathway
Any process that modulates the frequency, rate or extent of apoptotic signaling pathway.
Identifier: GO:2001233
Synonyms: regulation of apoptotic signalling pathway
Parent terms: is a regulation of signal transduction; is a regulation of apoptotic process
Regulates: regulates apoptotic signaling pathway
Child terms with annotated genes: negative regulation of apoptotic signaling pathway (141); positive regulation of apoptotic signaling pathway (79); regulation of extrinsic apoptotic signaling pathway (96); regulation of intrinsic apoptotic signaling pathway (109)
